Transcription factor: FLI1 (Fli-1 proto-oncogene, ETS transcription factor)
Species: Homo sapiens
Database: ChEA3 tissue library, muscle
Content: genes co-expressed with the factor in samples of this tissue

Co-expressed genes (300):
ARHGDIB, MYCT1, ARAP3, FAM163A, TEK, LYL1, CD200, SOX17, NTRK2, CACNG7, CACNG8, C3, EGFL7, C1QTNF1, GPR4, FGD5, ZC3H12A, ADGRL4, WNK4, SGK1, CXCL1, ARHGAP25, PELI1, CXCL6, GFRA3,
IL33, LYPD1, FRMD4A, ECSCR, DOCK6, REN, CHSY1, TCIM, THSD7B, KDR, ETS1, CCL2, RP11-53M11.5, RHOJ, F2RL1, ADORA2B, HTR1E, TLX1, IL1A, GJA1, LRRC8C, LYN, HHIP, ALDH1A3, NFKBIZ,
TFPI2, CYP2S1, SH3BP1, PTPRB, LIN28A, MAP3K11, TLE3, ST3GAL1, PAPPA, KLF3, DAW1, IL2RB, ZFHX4, PTGS2, SLC5A4, LIPG, FZD4, PTK2, CDH5, RHBDF2, SERPINB9, TIE1, PLEK2, SPATS2, NUAK2,
B4GALT1, PELI2, HOXD12, PCDH1, CD14, CDH10, UNC5A, BPNT2, NFIB, KLF7, IL6, CPNE2, SULT1C4, PECAM1, EVX2, RAC2, GATA3, CXCL3, ERG, FLNB, PAX2, CALCRL, SLC39A2, FERD3L, PDE8A,
SHROOM4, FBXL21P, CRHBP, PTPRJ, TLR4, GARRE1, ARHGEF3, CNTNAP3P2, GPSM3, EDN1, PTGS1, PEAR1, FMNL3, ATP13A3, CPNE8, APBA2, ABCA6, ZNF117, IL1B, HAS3, ADGRF4, FAM163B, MMP28, VIPR1, TSPAN14,
ANXA10, MAP4K2, CD40, ABCA9, TNFAIP3, KSR1, ICAM1, RERG, ZNF609, PAK2, HYI, PLPPR5, RIPK2, RESF1, SLAMF9, SOX14, NIPA1, TNFRSF11A, ITPR2, PTGIR, ARHGAP29, LTB, CYSLTR2, NIPAL1, SEC24A,
SALL4, RP11-500M10.1, PDC, NOTCH1, ERV3-1, EVA1C, COL4A4, SLC16A9, GNG11, C17orf107, CCL7, PSTPIP1, SH3TC1, RAB3D, CSF3, ATP2C1, TFAP2D, INPP5D, MERTK, MCHR1, ISM2, ABI3, TAL1, PLCB1, ANGPT2,
ENC1, GNA14, SNRK, BMP6, SEPTIN6, SLC11A2, NCOA7, SHE, SNCG, GBGT1, MMRN2, PREX2, EVX1, SLC22A2, ZNF792, STXBP2, IGDCC3, BCL6B, ENTPD3, LDB2, ALOX15, CCL8, AC009014.3, CSF2RB, CXCL8,
CNTNAP3, SVIP, KCNQ2, CASP10, L3MBTL3, PAPSS2, SNAI1, SOX7, LYST, RP11-56B16.2, IER3, SLC10A7, TMEM37, IFNAR2, PRMT2IP, CLDN14, EVI5, PTPRF, TACR1, STAB1, PIK3C2A, POU2F2, MECOM, ELMO1, BHLHA15,
CD69, FMNL2, OSCAR, SALL3, NFKB2, RAB33B, ETV3, TMC8, FUT8, NHS, ANKK1, VWF, CD93, SHISA3, NHSL2, HCLS1, PDZD2, ZNF697, IL37, MRC1, GAB3, PRKD2, TRAF3, FYB1, AKAP4,
MBNL2, TGFBR3, CSF1R, MEOX1, HLA-DQB1, ADORA2A, YES1, BDNF, NEURL3, RP11-48O20.5, RALGDS, ARRDC3, NOS3, CYP26A1, DOCK8, MOV10L1, SP6, CYBB, POLR3D, TCF4, FBXO39, RNF145, C1GALT1P2, IL10RA, RP11-95M15.2,
MGARP, KIF26A, FEZ1, AFAP1L2, GRAP2, FREM1, EBI3, ART4, MS4A6A, FAM9A, BMPER, CLEC1A, PLK2, FCGR2C, ENTREP2, NR5A2, EXOC3L2, NPAS2, CYB5A, NYAP1, GMFG, EFNB1, ITSN1, FES, PTBP1P
